Organism: Homo sapiens
Source: KEA3, Cheng.PPI library
Content: binding partners compiled by Cheng and colleagues

Interacting proteins (11):
ARMC6 CDC37 CDK5RAP2 CDK9 FRMPD4 GLI1 GLI2 GLI3 HSP90AA1 MAST2 SUFU

Kinase: STK36 (serine/threonine kinase 36)
